Organism: Homo sapiens
Source: Gene Ontology annotations
Aspect: biological process
Evidence codes: IBA biological aspect of ancestor; IDA direct assay; IEA electronic annotation; IGI genetic interaction; IMP mutant phenotype; ISS sequence or structural similarity

Genes annotated directly (12):
- CX3CL1 (C-X3-C motif chemokine ligand 1): involved in, IGI with UniProtKB:P35411 (occurs in microglial cell) PMID:10415068
- FLNA (filamin A): involved in, IEA
- LIMA1 (LIM domain and actin binding 1): involved in, IDA (part of negative regulation of cell migration; part of regulation of lamellipodium organization) PMID:33999101
- LIMK1 (LIM domain kinase 1): involved in, IDA PMID:17512523
- MTSS1 (MTSS I-BAR domain containing 1): involved in, IBA
- PFN2 (profilin 2): involved in, IMP PMID:23153535
- PLEK (pleckstrin): involved in, IDA PMID:10497244
- SWAP70 (switching B cell complex subunit SWAP70): involved in, IEA
- SYNPO (synaptopodin): involved in, ISS; IBA
- SYNPO2 (synaptopodin 2): involved in, IDA PMID:24005909; IBA
- SYNPO2L (synaptopodin 2 like): involved in, IBA
- VIL1 (villin 1): involved in, IDA PMID:19808673

Further genes annotated to more specific terms (50):
EVL, LIMCH1, GPR65, APOA1, PPM1E, TAC1, ITGB1BP1, ABL1, ARHGEF15, RGCC, CD47, BAG4, SDC4, TGFB3, PAK1, SH3PXD2B, TPM1, TACR1, NRP1, ARHGEF10, TGFBR1, SORBS3, ROCK2, CARMIL1, RAC1,
TESK1, CDC42, WNT4, S100A10, NF2, RHOC, LPAR1, PFN3, FHOD1, ARHGEF10L, FERMT2, SFRP1, CCN2, PXN, PPM1F, RAPGEF3, RHOA, SMAD3, SERPINF2, EPHA1, CCDC88A, FHOD3, PFN1, AMOT, MYOC

GO term: positive regulation of actin filament bundle assembly
Any process that activates or increases the frequency, rate or extent of the assembly of actin filament bundles.
Identifier: GO:0032233
Synonyms: up regulation of actin filament bundle formation; up-regulation of actin filament bundle formation; upregulation of actin filament bundle formation
Parent terms: is a regulation of actin filament bundle assembly; is a positive regulation of cellular component biogenesis; is a positive regulation of cytoskeleton organization; is a positive regulation of supramolecular fiber organization
Regulates: positively regulates actin filament bundle assembly
Child terms with annotated genes: positive regulation of stress fiber assembly (53)
